Organism: Candida albicans SC5314
Source: Candida Genome Database phenotype annotations

Genes whose perturbation gives this phenotype (1):
- EFG1 (KilA-N domain-containing central transcriptional regulator EFG1): null, homozygous diploid, classical genetics, significant increase in intracellular miconazole levels in efg1 sessile cells as compared to WT cell PMID:22422573

Phenotype: chemical compound accumulation: increased (intracellular miconazole)
Parent terms: is a chemical compound accumulation: increased
